microRNA set: regulation of acrosomal vesicle exocytosis (GO:2000367)
Species: Mus musculus
Database: miEAA, GO Annotations indirect mature

microRNAs (3):
- mmu-miR-340-5p
- mmu-miR-362-5p
- mmu-miR-758-3p
